# multiple synostoses syndrome 2

Organism: Rattus norvegicus
Source: Alliance of Genome Resources disease annotations
Evidence codes: IEA electronic annotation

A multiple synostoses syndrome that is characterized by progressive joint fusions of the fingers, wrists, ankles, and cervical spine; characteristic facies, including a broad hemicylindrical nose; and progressive conductive hearing loss and that has material basis in heterozygous mutation in the GDF5 gene on chromosome 20q11.

Associated genes (1):
- Gdf5 (growth differentiation factor 5): implicated via orthology, IEA based on GDF5 (Hsa)

Identifier: DOID:0081318
Synonyms: SYNS2
Parent terms: is a multiple synostoses syndrome
